NADA
Homo sapiens, Probes & Drugs

Targets (14):
- KMT2A (lysine methyltransferase 2A): biochemical pActivity 4.4
- ALOX12 (arachidonate 12-lipoxygenase, 12S type): biochemical pActivity 6.35
- ALDH1A1 (aldehyde dehydrogenase 1 family member A1): biochemical pActivity 4.8
- HPGD (15-hydroxyprostaglandin dehydrogenase): biochemical pActivity 4.4
- CNR1 (cannabinoid receptor 1): biochemical pActivity 6.6
- FBXO3 (F-box protein 3): biochemical pActivity 4.8
- CNR2 (cannabinoid receptor 2): biochemical pActivity 5.0
- FTL (ferritin light chain): biochemical pActivity 4.75
- FFP: biochemical pActivity 4.35
- TRPM8 (transient receptor potential cation channel subfamily M member 8): blocker
- RORC (RAR related orphan receptor C): biochemical pActivity 4.95
- MEN1 (menin 1): biochemical pActivity 4.4
- TRPV1 (transient receptor potential cation channel subfamily V member 1): blocker; cellular pActivity 7.3
- MAPT (microtubule associated protein tau): biochemical pActivity 5.03
